Phenotype: Clinodactyly of the 5th finger (part 2 of 2)
Species: Homo sapiens
Database: Human Phenotype Ontology gene annotations
Description: Clinodactyly refers to a bending or curvature of the fifth finger in the radial direction (i.e., towards the 4th finger).
Identifier: HP:0004209
Synonyms: Bilateral fifth digit clinodactyly; Bilateral fifth finger clinodactyly; Clinodactyly of fifth digit; Clinodactyly of the little finger; Fifth finger clinodactyly; Permanent curving of the pinkie finger
Parent terms: is a Deviation of the 5th finger; is a Finger clinodactyly
Child terms with annotated genes: Fifth finger distal phalanx clinodactyly (28)

Genes with this phenotype in their diseases, continued:
- FZD2: Autosomal dominant Robinow syndrome (ORPHA:3107, frequent); autosomal dominant omodysplasia (OMIM:164745, 1/2)
- TRPS1: Trichorhinophalangeal syndrome type 1 (ORPHA:77258, very frequent)
- SOS2: Noonan syndrome (ORPHA:648, occasional)
- MAU2: Cornelia de Lange syndrome 7 (OMIM:621570, 7/18); Cornelia de Lange syndrome (ORPHA:199, frequent)
- AP1G1: Usmani-Riazuddin syndrome, autosomal dominant (OMIM:619467, 1/7)
- CDC6 (cell division cycle 6): Ear-patella-short stature syndrome (ORPHA:2554, very frequent)
- GTF2IRD1: Williams syndrome (ORPHA:904, frequent)
- GRB10: Silver-Russell syndrome due to maternal uniparental disomy of chromosome 7 (ORPHA:96182, occasional)
- BUB1B: Mosaic variegated aneuploidy syndrome (ORPHA:1052, occasional)
- TRAPPC9: Intellectual disability-obesity-brain malformations-facial dysmorphism syndrome (ORPHA:352530, very frequent)
- WDR26: Skraban-Deardorff syndrome (OMIM:617616, 4/12)
- NCF1: Williams syndrome (ORPHA:904, frequent)
- AGO2: Lessel-Kreienkamp syndrome (OMIM:619149, 3/21)
- IFT52: Cranioectodermal dysplasia (ORPHA:1515, occasional)
- CDT1: Ear-patella-short stature syndrome (ORPHA:2554, very frequent)
- CHD6: Hallermann-Streiff syndrome (ORPHA:2108, occasional)
- RAB18: Warburg micro syndrome 3 (OMIM:614222)
- CCDC47: trichohepatoneurodevelopmental syndrome (OMIM:618268, 4/4)
- RRAS2: Noonan syndrome (ORPHA:648, occasional)
- NONO: Macrocephaly-intellectual disability-left ventricular non compaction syndrome (ORPHA:466791, occasional)
- RFWD3: Fanconi anemia (ORPHA:84, occasional)
- MRAS (muscle RAS oncogene homolog): Noonan syndrome (ORPHA:648, occasional)
- HNRNPR: neurodevelopmental disorder with dysmorphic facies and skeletal and brain abnormalities (OMIM:620073, 4/4)
- SPOP: neurodevelopmental disorder with microcephaly and dysmorphic facies (OMIM:618828, 1/2); Nabais Sa-de Vries Syndrome, Type 2 (OMIM:618829, 1/5)
- CITED2: Tetralogy of Fallot (ORPHA:3303, very frequent)
- FEM1B: neurodevelopmental disorder with behavioral, ear, and skeletal abnormalities (OMIM:621263, 1/5)
- TBC1D24: DOORS syndrome (ORPHA:79500, frequent); DOORS syndrome (OMIM:220500, 9/29)
- PIGS: glycosylphosphatidylinositol biosynthesis defect 18 (OMIM:618143, 4/4)
- CCDC8: 3M syndrome (ORPHA:2616, occasional); 3M syndrome 3 (OMIM:614205, 1/6)
- PRKCZ: 1p36 deletion syndrome (ORPHA:1606, frequent)
- SOS1: Noonan syndrome (ORPHA:648, occasional)
- GJA8: chromosome 1q21.1 deletion syndrome (OMIM:612474, 2/21)
- RAD21: Cornelia de Lange syndrome 4 (OMIM:614701, 2/5); Cornelia de Lange syndrome (ORPHA:199, frequent)
- MEF2C: neurodevelopmental disorder with hypotonia, stereotypic hand movements, and impaired language (OMIM:613443, 1/6)
- CTNNB1: Acrofacial dysostosis, Weyers type (ORPHA:952, frequent)
- RNU4ATAC: Roifman syndrome (ORPHA:353298, frequent); Lowry-Wood syndrome (OMIM:226960, 3/3); Roifman syndrome (OMIM:616651, 4/6); 1 more
- PLAG1: Silver-Russell syndrome due to a point mutation (ORPHA:397590, very frequent)
- KRAS (KRas proto-oncogene, GTPase): Noonan syndrome (ORPHA:648, occasional); cardiofaciocutaneous syndrome 1 (OMIM:115150, 1/1)
- UBE4B: 1p36 deletion syndrome (ORPHA:1606, frequent)
- BRAT1: neurodevelopmental disorder with cerebellar atrophy and with or without seizures (OMIM:618056)
- WNT5A: Autosomal dominant Robinow syndrome (ORPHA:3107, frequent)
- STAG1: STAG1-related intellectual disability-facial dysmorphism-gastroesophageal reflux syndrome (ORPHA:502434, occasional)
- PRR12: neuroocular syndrome 1 (OMIM:619539, 1/3)
- SIN3A: chromosome 15q24 deletion syndrome (OMIM:613406, 5/12)
- KDM6A: Kabuki syndrome 1 (OMIM:147920, 6/20); Kabuki syndrome (ORPHA:2322, occasional)
- RAB11B: neurodevelopmental disorder with ataxic gait, absent speech, and decreased cortical white matter (OMIM:617807, 1/5)
- MAD2L2: Fanconi anemia (ORPHA:84, occasional)
- SPECC1L: SPECC1L-related hypertelorism syndrome (ORPHA:1519, frequent)
- FANCM: Fanconi anemia (ORPHA:84, occasional)
- ADNP: ADNP-related multiple congenital anomalies - intellectual disability - autism spectrum disorder (OMIM:615873, 1/10)
- HOXD13: synpolydactyly type 1 (OMIM:186000); syndactyly type 5 (OMIM:186300, 3/13); Syndactyly type 5 (ORPHA:93406, occasional)
- SOX4: Coffin-Siris syndrome 10 (OMIM:618506, 4/4)
- KMT2D: Kabuki syndrome 1 (OMIM:147920, 6/20); Kabuki syndrome (ORPHA:2322, occasional)
- NSD2: Rauch-Steindl syndrome (OMIM:619695, 1/1)
- KDM1A: palatal anomalies-widely spaced teeth-facial dysmorphism-developmental delay syndrome (OMIM:616728, 2/3); Palatal anomalies-widely spaced teeth-facial dysmorphism-developmental delay syndrome (ORPHA:477993, occasional)
- AUTS2: autism spectrum disorder due to AUTS2 deficiency (OMIM:615834, 1/1)
- KAT8: Li-Ghorbani-Weisz-Hubshman syndrome (OMIM:618974, 1/9)
- MAF: Aymé-Gripp syndrome (ORPHA:1272, frequent)
- KDM5A: El Hayek-Chahrour neurodevelopmental disorder (OMIM:620820, 1/9)
- QRICH1: Ververi-Brady syndrome 1 (OMIM:617982, 2/2)
- IGF2: Silver-Russell syndrome due to an imprinting defect of 11p15 (ORPHA:231140, frequent); Silver-Russell syndrome due to 11p15 microduplication (ORPHA:231144, frequent); Silver-Russell syndrome 3 (OMIM:616489, 2/4); 2 more
- PIGL: CHIME syndrome (OMIM:280000)
- RAD51: Fanconi anemia (ORPHA:84, occasional)
- PACS1: Schuurs-Hoeijmakers syndrome (ORPHA:329224, occasional)
- CEP295: Seckel syndrome (ORPHA:808, very frequent)
- FANCE: Fanconi anemia (ORPHA:84, occasional)
- PLK4: Seckel syndrome (ORPHA:808, very frequent)
- HNRNPK: Au-Kline syndrome (OMIM:616580, 1/2)
- AFF2: FRAXE intellectual disability (ORPHA:100973, occasional)
- YWHAE: 17p13.3 microduplication syndrome (ORPHA:217385, occasional); Miller-Dieker syndrome (ORPHA:531, occasional)
- ERF (ETS2 repressor factor): Chitayat syndrome (OMIM:617180, 2/2)
- GMNN (geminin DNA replication inhibitor): Ear-patella-short stature syndrome (ORPHA:2554, very frequent)
- BHLHA9: Mesoaxial synostotic syndactyly with phalangeal reduction (ORPHA:157801, very frequent); mesoaxial synostotic syndactyly with phalangeal reduction (OMIM:609432)
- SETD5: Distal deletion 3p syndrome (ORPHA:1620, occasional)
- KDM6B (lysine demethylase 6B): neurodevelopmental disorder with coarse facies and mild distal skeletal abnormalities (OMIM:618505, 2/12)
- PRKACB: cardioacrofacial dysplasia 2 (OMIM:619143, 2/4)
- KCNJ2: Andersen-Tawil syndrome (OMIM:170390, 1/2)
- TPR (translocated promoter region, nuclear basket protein): intellectual developmental disorder, autosomal recessive 79 (OMIM:620393, 1/2)
- STX1A: Williams syndrome (ORPHA:904, frequent)
- L1CAM: MASA syndrome (ORPHA:2466, frequent)
- GJA5: chromosome 1q21.1 deletion syndrome (OMIM:612474, 2/21); Tetralogy of Fallot (ORPHA:3303, very frequent)
- TMEM270: Williams syndrome (ORPHA:904, frequent)
- BBS5: Bardet-Biedl syndrome 5 (OMIM:615983, 2/2)
- CDC45: Ear-patella-short stature syndrome (ORPHA:2554, very frequent)
- BRCA2: Fanconi anemia (ORPHA:84, occasional)
- BCR: Distal 22q11.2 microdeletion syndrome (ORPHA:261330, frequent)
- TCF20: developmental delay with variable intellectual impairment and behavioral abnormalities (OMIM:618430)
- NOG: Proximal symphalangism (ORPHA:3250, occasional); multiple synostoses syndrome 1 (OMIM:186500, 1/5)
- CENPE (centromere protein E): Seckel syndrome (ORPHA:808, very frequent)
- FANCI: Fanconi anemia (ORPHA:84, occasional)
- GPC4: Simpson-Golabi-Behmel syndrome (ORPHA:373, frequent); Keipert syndrome (ORPHA:2662, frequent)
- FANCA (FA complementation group A): Fanconi anemia (ORPHA:84, occasional)
- BMP4: microphthalmia with brain and digit anomalies (OMIM:607932)
- MED16: Guillouet-Gordon syndrome (OMIM:621220, 4/4)
- RB1: Monosomy 13q14 syndrome (ORPHA:1587, frequent)
- CNOT3: intellectual developmental disorder with speech delay, autism, and dysmorphic facies (OMIM:618672, 2/16)
- BMP2: brachydactyly type A2 (OMIM:112600); Brachydactyly type A2 (ORPHA:93396, frequent); short stature, facial dysmorphism, and skeletal anomalies with or without cardiac anomalies 1 (OMIM:617877, 4/11)
- GABRD: 1p36 deletion syndrome (ORPHA:1606, frequent)
- BMPR1B: brachydactyly type A2 (OMIM:112600); Brachydactyly type A2 (ORPHA:93396, frequent); Brachydactyly type C (ORPHA:93384, occasional); 2 more
- TBL2: Williams syndrome (ORPHA:904, frequent)
- ESCO2: Roberts syndrome (ORPHA:3103, very frequent)
- CNOT2: intellectual developmental disorder with nasal speech, dysmorphic facies, and variable skeletal anomalies (OMIM:618608, 1/4)
- JAG1: tetralogy of fallot (OMIM:187500); Tetralogy of Fallot (ORPHA:3303, very frequent)
- H19: Silver-Russell syndrome due to an imprinting defect of 11p15 (ORPHA:231140, frequent); Silver-Russell syndrome due to 11p15 microduplication (ORPHA:231144, frequent)
- KCNK4: facial dysmorphism, hypertrichosis, epilepsy, intellectual/developmental delay, and gingival overgrowth syndrome (OMIM:618381, 1/3)
- XRCC2: Fanconi anemia (ORPHA:84, occasional)
- VPS37D: Williams syndrome (ORPHA:904, frequent)
- NAV3: neurodevelopmental disorder with poor or absent speech, dysmorphic facies, and behavioral abnormalities (OMIM:621182, 1/1)
- GATA5: Tetralogy of Fallot (ORPHA:3303, very frequent)
- NIN (ninein): Seckel syndrome 7 (OMIM:614851, 2/2); Seckel syndrome (ORPHA:808, very frequent); Microcephalic primordial dwarfism, Dauber type (ORPHA:319675, frequent)
- CHD8: intellectual developmental disorder with autism and macrocephaly (OMIM:615032, 1/10)
- EXT2: seizures-scoliosis-macrocephaly syndrome (OMIM:616682)
- ZMYM2: neurodevelopmental-craniofacial syndrome with variable renal and cardiac abnormalities (OMIM:619522, 2/19)
- TSHZ3: 19q13.11 microdeletion syndrome (ORPHA:217346, very frequent)
- PPFIA3: PPFIA3-related neurodevelopmental disorder (OMIM:621122, 1/1)
- WSB2: Luo-Agrawal neurodevelopmental syndrome (OMIM:621552, 1/4)
- RBM8A: Thrombocytopenia-absent radius syndrome (ORPHA:3320, frequent); thrombocytopenia-absent radius syndrome (OMIM:274000, frequent)
- KMT2A: Wiedemann-Steiner syndrome (ORPHA:319182, occasional); Wiedemann-Steiner syndrome (OMIM:605130, 4/5)
- UBE3B: oculocerebrofacial syndrome, Kaufman type (OMIM:244450, 2/4)
- PTH1R: metaphyseal chondrodysplasia, Jansen type (OMIM:156400)
- FKBP6: Williams syndrome (ORPHA:904, frequent)
- PRDM16: 1p36 deletion syndrome (ORPHA:1606, frequent)
- WIPI2: intellectual developmental disorder with short stature and variable skeletal anomalies (OMIM:618453)
- HDAC8: Cornelia de Lange syndrome 5 (OMIM:300882, 5/5); Cornelia de Lange syndrome (ORPHA:199, frequent)
- IFT43: Cranioectodermal dysplasia (ORPHA:1515, occasional)
- SPRED1: Legius syndrome (ORPHA:137605, very rare)
- SRCAP: Floating-Harbor syndrome (OMIM:136140, 9/12)
- SLX4: Fanconi anemia (ORPHA:84, occasional)
- CHD7: CHARGE syndrome (ORPHA:138, occasional)
- GATA4 (GATA binding protein 4): tetralogy of fallot (OMIM:187500); Tetralogy of Fallot (ORPHA:3303, very frequent)
- STAG2: Mullegama-Klein-Martinez syndrome (OMIM:301022, 1/1)
- GABBR1: neurodevelopmental disorder with language delay and variable cognitive abnormalities (OMIM:620502, 1/4)
- ODC1: neurodevelopmental disorder with alopecia and brain abnormalities (OMIM:619075, 1/4); Global developmental delay-alopecia-macrocephaly-facial dysmorphism-structural brain anomalies syndrome (ORPHA:544488, occasional)
- TGDS: Catel-Manzke syndrome (OMIM:616145, 3/5); Pierre-Robin sequence-Manzke dysostosis-clinodactyly of the index finger syndrome (ORPHA:1388, very frequent)
- MAP2K2: cardiofaciocutaneous syndrome 1 (OMIM:115150, 1/1)
- ABL1 (ABL proto-oncogene 1, non-receptor tyrosine kinase): congenital heart defects and skeletal malformations syndrome (OMIM:617602, 2/6)
- LIG4: LIG4 syndrome (ORPHA:99812, occasional); DNA ligase IV deficiency (OMIM:606593, 1/1)
- NAA10: Ogden syndrome (OMIM:300855, 1/8); Microphthalmia, Lenz type (ORPHA:568, frequent)
- PDPN: 1p36 deletion syndrome (ORPHA:1606, frequent)
- OBSL1: 3M syndrome (ORPHA:2616, occasional)
- TP63: Limb-mammary syndrome (ORPHA:69085, occasional)
- DPAGT1: DPAGT1-congenital disorder of glycosylation (OMIM:608093, 1/1)
- CHRNA7: 15q13.3 microdeletion syndrome (ORPHA:199318, occasional); chromosome 15q13.3 microdeletion syndrome (OMIM:612001, 4/19)
- CPAP: Seckel syndrome (ORPHA:808, very frequent)
- PQBP1: Renpenning syndrome (OMIM:309500, 2/22)
- MEGF8: Carpenter syndrome (ORPHA:65759, very frequent); MEGF8-related Carpenter syndrome (OMIM:614976, 1/5)
- ANKRD11: KBG syndrome (OMIM:148050, 7/7)
- DDX59: orofaciodigital syndrome V (OMIM:174300, 1/1)
- BUB3: Mosaic variegated aneuploidy syndrome (ORPHA:1052, occasional)
- PTPN11 (protein tyrosine phosphatase non-receptor type 11): Noonan syndrome (ORPHA:648, occasional)
- BRPF1: Distal deletion 3p syndrome (ORPHA:1620, occasional)
- SLC26A2: Diastrophic dysplasia (ORPHA:628, occasional)
- FANCD2: Fanconi anemia (ORPHA:84, occasional)
- DVL3: Autosomal dominant Robinow syndrome (ORPHA:3107, frequent)
- TFAP2A: branchiooculofacial syndrome (OMIM:113620)
- CEP152 (centrosomal protein 152): Seckel syndrome 5 (OMIM:613823, 7/7); Seckel syndrome (ORPHA:808, very frequent)
- CLCN3: neurodevelopmental disorder with hypotonia and brain abnormalities (OMIM:619512, 1/9)
- ATRX: X-linked alpha-thalassemia-intellectual disability syndrome (ORPHA:847, occasional)
- TRPV4: Metatropic dysplasia (ORPHA:2635, occasional)
- EIF4A3: Richieri Costa-Pereira syndrome (ORPHA:3102, frequent); Richieri Costa-Pereira syndrome (OMIM:268305, 18/27)
- SMOC1: Microphthalmia with limb anomalies (ORPHA:1106, frequent)
- BUD23: Williams syndrome (ORPHA:904, frequent)
- AHDC1: AHDC1-related intellectual disability - obstructive sleep apnea - mild dysmorphism syndrome (OMIM:615829, 3/12)
- CILK1: Cranioectodermal dysplasia 6 (OMIM:621337, 1/1)
- EP300: Rubinstein-Taybi syndrome due to CREBBP mutations (OMIM:180849)
- SIAH1: Buratti-Harel syndrome (OMIM:619314, 4/5)
- PITX1: Brachydactyly-elbow wrist dysplasia syndrome (ORPHA:1275, very frequent)
- PIGN: Fryns syndrome (ORPHA:2059, frequent)
- CRKL: Distal 22q11.2 microdeletion syndrome (ORPHA:261330, frequent)
- RERE: 1p36 deletion syndrome (ORPHA:1606, frequent); neurodevelopmental disorder with or without anomalies of the brain, eye, or heart (OMIM:616975, 2/10)
- EMG1: Bowen-Conradi syndrome (OMIM:211180); Bowen-Conradi syndrome (ORPHA:1270, frequent)
- H3-3B: Bryant-Li-Bhoj neurodevelopmental syndrome 2 (OMIM:619721, 1/13)
- CEP57: Mosaic variegated aneuploidy syndrome (ORPHA:1052, occasional); mosaic variegated aneuploidy syndrome 2 (OMIM:614114, 1/1)
- PAN2: developmental delay with variable cardiac and renal congenital anomalies and dysmorphic facies (OMIM:621384, 2/2)
- FANCG: Fanconi anemia (ORPHA:84, occasional)
- MAP2K1 (mitogen-activated protein kinase kinase 1): cardiofaciocutaneous syndrome 1 (OMIM:115150, 1/1)
- DONSON (DNA replication fork stabilization factor DONSON): Meier-Gorlin syndrome 10 (OMIM:621528, 1/1); microcephaly, short stature, and limb abnormalities (OMIM:617604, 7/29)
- PAFAH1B1: 17p13.3 microduplication syndrome (ORPHA:217385, occasional); Miller-Dieker syndrome (ORPHA:531, occasional)
- IHH: brachydactyly type A1 (OMIM:112500); Brachydactyly type A1 (ORPHA:93388, occasional)
- RAB23: Carpenter syndrome (ORPHA:65759, very frequent); RAB23-related Carpenter syndrome (OMIM:201000)
- ATRIP (ATR interacting protein): Seckel syndrome (ORPHA:808, very frequent)
- CLIP2: Williams syndrome (ORPHA:904, frequent)
- EHMT1: Kleefstra syndrome 1 (OMIM:610253, 3/125)
- DSP: Lethal acantholytic erosive disorder (ORPHA:158687, occasional); lethal acantholytic epidermolysis bullosa (OMIM:609638, 1/2)
- KIF7: acrocallosal syndrome (OMIM:200990)
- SEMA3E: CHARGE syndrome (ORPHA:138, occasional)
- RIT1: Noonan syndrome (ORPHA:648, occasional)
- MAPRE2: skin creases, congenital symmetric circumferential, 2 (OMIM:616734, 1/4)
- BUB1: Mosaic variegated aneuploidy syndrome (ORPHA:1052, occasional); microcephaly 30, primary, autosomal recessive (OMIM:620183, 1/2)
- TBX1 (T-box transcription factor 1): tetralogy of fallot (OMIM:187500); Tetralogy of Fallot (ORPHA:3303, very frequent)
- CAPRIN1: neurodevelopmental disorder with language impairment, autism, and attention deficit-hyperactivity disorder (OMIM:620782, 1/12)
- DNAJC30: Williams syndrome (ORPHA:904, frequent)
- TBX5: Holt-Oram syndrome (OMIM:142900, 2/2)
- HDAC4: 2q37 microdeletion syndrome (ORPHA:1001, frequent)
- COL11A1: fibrochondrogenesis 1 (OMIM:228520); Marshall syndrome (OMIM:154780, 2/9)
- IFT122: Cranioectodermal dysplasia (ORPHA:1515, occasional)
- CCDC22: Ritscher-Schinzel syndrome 2 (OMIM:300963, 2/2)
- FANCC: Fanconi anemia (ORPHA:84, occasional)
- LIMK1: Williams syndrome (ORPHA:904, frequent)
- JUP: Lethal acantholytic erosive disorder (ORPHA:158687, occasional)
- SNRPB: Cerebrocostomandibular syndrome (ORPHA:1393, occasional); cerebrocostomandibular syndrome (OMIM:117650)
- GDF1: Tetralogy of Fallot (ORPHA:3303, very frequent)
- TMEM147: neurodevelopmental disorder with facial dysmorphism, absent language, and pseudo-pelger-huet anomaly (OMIM:620075, 2/22)
- NEK1: orofaciodigital syndrome II (OMIM:252100, frequent)
- CASZ1: 1p36 deletion syndrome (ORPHA:1606, frequent)
- NEDD4L: periventricular nodular heterotopia 7 (OMIM:617201, 2/7)

Genes in whose patients this phenotype was looked for and not seen (2):
- LRRC7 (leucine rich repeat containing 7): autosomal dominant intellectual developmental disorder 77 (OMIM:621415, 0/17)
- TFAP2B : patent ductus arteriosus 2 (OMIM:617035, 0/6)

Further genes annotated to more specific terms (26):
BBS10, TRIM32, CEP19, MKS1, IFT74, CEP290, SCLT1, LZTFL1, BBS2, WDPCP, TTC8, SCAPER, MKKS, SDCCAG8, BBS12, NPR2, BBS1, BBIP1, ARL6, BBS7, BBS9, BBS4, IFT172, IFT27, CFAP418,
NPHP1
